# increased sensitivity to skin irradiation

Organism: Mus musculus (genes given as human orthologs)
Source: Harmonizome dataset MPO Gene-Phenotype Associations
Set type: phenotype
Association: gene-phenotype associations from phenotyping studies of knockout mice
Measurement: association by various assays depending on phenotype

increased incidence of aberrant or damaged cells due to irradiation induced genotoxic damage (Mammalian Phenotype Ontology, MP_0001203)

Genes (8):
CASP14, DDB2, E2F1, ERCC8, GADD45A, HMGN1, POLH, XPC

Link: http://www.informatics.jax.org/searches/Phat.cgi?id=MP:0001203
